circadian behavior (GO:0048512)
Rattus norvegicus, miEAA, GO Annotations indirect mature

microRNAs (5):
rno-miR-181a-5p, rno-miR-30a-5p, rno-miR-30b-5p, rno-miR-30c-5p, rno-miR-34a-5p
